Glioblastoma
Mus musculus, miEAA, MNDR mature

microRNAs (6):
- mmu-miR-128-3p
- mmu-miR-134-5p
- mmu-miR-145a-5p
- mmu-miR-21a-5p
- mmu-miR-221-3p
- mmu-miR-26a-5p
